TYRPHOSTIN 25
Homo sapiens, DGIdb

Targets (12):
- ALDH1A1 (aldehyde dehydrogenase 1 family member A1): DTC
- ALOX15 (arachidonate 15-lipoxygenase): DTC
- CYP3A4 (cytochrome P450 family 3 subfamily A member 4): DTC
- EHMT2 (euchromatic histone lysine methyltransferase 2): DTC
- HSD17B10 (hydroxysteroid 17-beta dehydrogenase 10): DTC
- KDM4E (lysine demethylase 4E): DTC
- MAPT (microtubule associated protein tau): DTC
- MPHOSPH8 (M-phase phosphoprotein 8): DTC
- POLH (DNA polymerase eta): DTC
- POLI (DNA polymerase iota): DTC
- POLK (DNA polymerase kappa): DTC
- VDR (vitamin D receptor): DTC
